Organism: Homo sapiens
Source: Harmonizome dataset Pathway Commons Protein-Protein Interactions
Set type: interacting protein
Association: protein-protein associations from low-throughput or high-throughput protein-protein interaction data
Measurement: association by data aggregation

Genes (1052):
AARS1, ABCE1, ABCF1, ABHD10, ABO, ACACA, ACAT1, ACLY, ACO2, ACOT13, ACSL4, ACSM3, ACSS2, ACTA2, ACTB, ACTBL2, ACTG1, ACTN1, ACTN4, ACTR1A, ACTR2, ACTR3, ADD1, AFDN, AGFG1,
AGR2, AHCY, AHNAK, AIFM1, AIMP1, AIMP2, AK2, AKR1C1, AKR7A2, AKT1, ALDH18A1, ALDH1B1, ALDOA, ALYREF, ANKHD1, ANP32B, ANPEP, ANXA1, ANXA11, ANXA2, ANXA4, ANXA5, ANXA6, ANXA7, AP1B1,
AP2A1, AP2A2, AP2B1, AP2M1, AP2S1, AP3D1, AP3S1, APEX1, APOBEC3C, APOE, APOL2, APRT, ARAP1, ARCN1, ARF1, ARF4, ARF5, ARF6, ARFGAP1, ARFGEF2, ARHGAP1, ARHGDIA, ARHGDIB, ARHGEF1, ARHGEF10L,
ARHGEF7, ARL2, ARPC3, ARPC4, ARRB1, ASAH1, ASNS, ATAD3A, ATAD3B, ATIC, ATP1A1, ATP1B3, ATP5F1A, ATP5F1B, ATP5F1C, ATP5F1D, ATP5PB, ATP5PD, ATP5PF, ATP5PO, ATP6V1A, ATP6V1B2, ATP6V1C1, ATP6V1E1, ATP6V1H,
ATXN10, AXIN1, BABAM2, BAG2, BAG6, BCAP31, BID, BLVRB, BMP2K, BOLA2, BPNT1, BRCA1, BROX, BTF3, BYSL, BZW1, BZW2, C11ORF48, C11orf58, C1QBP, CACYBP, CALM1, CALR, CAMK2G, CAND1,
CAP1, CAPG, CAPN2, CAPRIN1, CAPZA1, CAPZA2, CAPZB, CASP10, CASP3, CASP8, CAVIN2, CBS, CBX3, CCAR1, CCDC22, CCT2, CCT4, CCT5, CD44, CD46, CD63, CD81, CD9, CD93, CDC42,
CDC42BPB, CDCP1, CDK1, CDK11B, CDK2, CELF2, CEP57, CERS2, CES2, CFL1, CHD4, CHMP2A, CHMP4B, CHP1, CKAP5, CLDN3, CLIC2, CLIC5, CLINT1, CLNS1A, CLTA, CLTB, CLTC, CLTCL1, CLU,
CMBL, CNBP, CNN2, CNOT1, COASY, COBLL1, COG1, COG4, COG6, COMMD5, COMT, COPA, COPB1, COPB2, COPE, COPG1, COPG2, COPS2, COPS3, COPS4, COPS5, COPS6, COPS7A, COPS7B, COPS8,
COPZ1, CORO1B, CORO1C, CPNE1, CPS1, CPSF6, CPSF7, CRKL, CSE1L, CSK, CSNK1A1, CSNK1A1L, CSNK2A1, CSNK2B, CST4, CSTA, CTNNA1, CTSD, CTSH, CUL1, CUL2, CUL3, CUL4A, CYB5R1, CYCS,
CYFIP1, DAB2, DBN1, DCPS, DCTN2, DDX1, DDX18, DDX42, DDX47, DDX6, DHX15, DHX16, DHX30, DIAPH1, DIMT1, DLD, DNAAF5, DNAJB1, DNM1L, DNM2, DNMT1, DOCK1, DOCK5, DRG1, DSTN,
DTYMK, DYNC1H1, DYNC1LI1, ECPAS, EDC4, EEF1B2, EEF1E1, EEF2, EFHD2, EFTUD2, EHD1, EHD4, EIF2S2, EIF2S3, EIF3B, EIF3C, EIF3F, EIF3K, EIF3M, EIF4A1, EIF4A3, EIF4H, EIF5, EIF5B, EIF6,
ELAVL1, ELF3, ELMO1, EMD, EMG1, EML4, ENO1, EPB41, EPB41L1, EPB41L2, EPCAM, EPN1, EPS15, EPS15L1, ERLIN1, ERLIN2, ERO1A, ERP29, ESD, ESYT1, ESYT2, EXOC4, EZR, F13A1, FADD,
FANCD2, FANCI, FARSB, FAS, FASLG, FASN, FAU, FBXW11, FCHO2, FCSK, FDFT1, FEN1, FERMT3, FH, FIG4, FKBP10, FKBP4, FLNA, FLNB, FLNC, FLOT1, FLOT2, FN1, FNTA, FNTB,
FSCN1, FUBP1, FUS, G3BP1, G6PD, GALE, GALK1, GANAB, GAPDH, GAR1, GART, GBE1, GCN1, GDI1, GDI2, GET3, GET4, GIMAP5, GINS3, GLB1, GLMN, GLRX3, GLUD1, GMPS, GNAI3,
GNB1, GNB1L, GNE, GOLGA7, GP1BB, GPA33, GPN1, GRK2, GSK3B, GSS, GSTK1, GSTO1, GSTP1, GTF3C4, GTPBP4, H1-10, H1-5, H2AC1, H2AX, H2AZ2, H2BC11, H2BC12L, H4C6, HADHA, HADHB,
HAX1, HBG1, HBZ, HDAC1, HEATR1, HEXA, HIBCH, HIP1, HK2, HLA-A, HLA-B, HLA-C, HMGA1, HMGB1, HMGB2, HNRNPA1, HNRNPA2B1, HNRNPAB, HNRNPC, HNRNPD, HNRNPDL, HNRNPF, HNRNPH2, HNRNPH3, HNRNPK,
HNRNPR, HP1BP3, HSD17B10, HSD17B4, HSP90AA1, HSP90B1, HSPA1B, HSPA1L, HSPA5, HSPA9, HSPE1, HSPG2, HUWE1, HYOU1, ICAM1, ICAM2, ICAM3, IDI1, IFIT5, IFRD1, IGF2BP2, IGF2BP3, IGF2R, IGSF8, IKBKE,
ILF2, ILF3, ILK, IMMT, IMPDH2, IPO4, IPO5, IPO7, IPO9, IQGAP1, IQGAP2, IQGAP3, ISG15, ITGA2, ITGA3, ITGA4, ITGA5, ITGA6, ITGAV, ITGB1, ITGB4, ITGB5, ITSN2, IWS1, KANK2,
KARS1, KHDRBS1, KIDINS220, KIF5A, KIF5B, KLC1, KLC4, KNTC1, KPNA2, KPNB1, KRAS, KRT1, KRT10, KRT18, KRT2, KRT31, KRT5, KRT9, L1CAM, LAMP1, LAP3, LARP1, LASP1, LCP1, LDHA,
LDHB, LGALS1, LGALS3BP, LGALS4, LIMS1, LMNA, LMNB1, LONP1, LPCAT2, LRBA, LRPPRC, LRRC57, LRRC59, LRRFIP1, LRRK2, LSM12, LTN1, LYPLA1, LYPLA2, MACF1, MACROD1, MAGED2, MAP3K8, MAP4, MAP7,
MAPK1, MAPK10, MAPK3, MAPK8, MAPRE1, MARCKS, MARCKSL1, MATR3, MCAM, MCM2, MCM3, MCM4, MCM6, MDH2, MDN1, MIF, MINPP1, MOGS, MPP1, MROH1, MRPL13, MRPL43, MRPS23, MRPS28, MRPS34,
MRPS6, MRTO4, MSI2, MTREX, MUC13, MVB12A, MX1, MYBBP1A, MYBPC2, MYH10, MYH11, MYH14, MYH9, MYL12A, MYL12B, MYL4, MYL6, MYL6B, MYO18A, MYO1A, MYO1B, MYO1C, MYO1D, MYO1E, MYO1F,
MYO6, NAA15, NAA38, NACA, NADSYN1, NAE1, NAP1L1, NAP1L4, NAPA, NAPG, NARS1, NAT10, NAXE, NCAPD3, NCAPG, NCBP1, NCF1, NCF4, NCKAP1, NDUFA2, NDUFA5, NDUFA9, NDUFS1, NDUFS3, NDUFV2,
NECAP2, NEDD4, NHERF1, NHP2, NONO, NOP56, NOP58, NPM1, NSFL1C, NTPCR, NUCLEOLIN, NUDC, NUP155, NUP188, NUP205, NUP210, OLA1, OSBP, OXSR1, P3H1, P4HA2, P4HB, PA2G4, PABPC1, PAFAH1B1,
PAFAH1B2, PAFAH1B3, PAICS, PAPSS1, PARP1, PCBP1, PCBP2, PCM1, PCNA, PDAP1, PDCD10, PDCD5, PDCD6, PDHA1, PDHB, PDIA3, PDIA4, PDIA6, PDLIM5, PDXK, PEF1, PELP1, PES1, PF4, PFAS,
PFDN2, PFKFB2, PFKL, PFKM, PFKP, PFN1, PGAM5, PGK1, PHACTR4, PHB1, PHF5A, PHGDH, PI4KA, PICALM, PIP, PIP4K2C, PIP4P1, PITPNB, PKM, PLA2G4A, PLAA, PLCB3, PLCD3, PLEC, PLEK,
PLEK2, PLIN3, PLOD1, PLS1, PLXNB2, PMVK, PNP, POFUT1, POLR1C, POLR2C, PPIA, PPIB, PPID, PPIH, PPL, PPM1A, PPM1B, PPP1CA, PPP1CB, PPP1CC, PPP1R2, PPP2CA, PPP2R1A, PPP2R2A, PPP5C,
PPT1, PRDX1, PRDX3, PRDX4, PRDX6, PRKAB1, PRKACA, PRKCA, PRKCB, PRKCQ, PRKCSH, PRKDC, PRMT1, PRMT5, PRPF19, PRPF4, PRPF8, PRPS2, PRRC1, PSMA2, PSMA3, PSMA4, PSMA5, PSMA6, PSMA7,
PSMB1, PSMB2, PSMB3, PSMB4, PSMB5, PSMB6, PSMC5, PSMC6, PSMD11, PSMD12, PSMD13, PSMD2, PSMD3, PSMD9, PSME3, PSMG1, PSMG2, PTER, PTGES2, PTGES3, PTGFRN, PTMA, PTPN11, PTTG1IP, PUF60,
PYCR2, PYGB, QARS, QKI, RAB10, RAB11A, RAB11B, RAB12, RAB14, RAB15, RAB1A, RAB21, RAB35, RAB5A, RAB5B, RAB5C, RAB6A, RAB7A, RAB8A, RABL6, RAC1, RAC2, RACK1, RAE1, RALB,
RALY, RAN, RANBP1, RANGAP1, RAP1B, RAP1GDS1, RAP2B, RBBP4, RBM12, RCC1, RCC2, RDX, RHOA, RHOB, RHOC, RHOG, RIGI, RMDN1, RNF213, RNH1, ROCK1, ROCK2, RPA1, RPA2, RPL10,
RPL10A, RPL12, RPL13A, RPL14, RPL15, RPL17, RPL18, RPL18A, RPL19, RPL21, RPL23, RPL23A, RPL24, RPL26, RPL27A, RPL28, RPL29, RPL3, RPL31, RPL32, RPL35, RPL36, RPL38, RPL4, RPL5,
RPL6, RPL7, RPL8, RPLP0, RPLP2, RPN1, RPN2, RPRD1B, RPS10, RPS15, RPS16, RPS19, RPS2, RPS23, RPS24, RPS25, RPS26, RPS7, RPS8, RRAS, RSU1, RTCB, RTN3, RTN4, RTRAF,
RUVBL2, S100A16, S100A4, S100A7, S100A8, S100A9, SAMHD1, SAR1A, SAR1B, SARNP, SARS1, SART3, SCAMP3, SCAP, SCP2, SCRIB, SDCBP, SEC22B, SEC23A, SEC23B, SEC24C, SEC31A, SEC61B, SELENBP1, SELL,
SELPLG, SEPTIN11, SEPTIN2, SEPTIN7, SEPTIN9, SERBP1, SERPINB1, SERPINB6, SERPINH1, SET, SETD3, SF1, SF3A3, SF3B1, SF3B3, SFPQ, SGTA, SH3GL2, SIPA1, SIRT7, SKP1, SLC1A5, SLC25A1, SLC25A11, SLC25A6,
SLC2A1, SLC2A14, SLC2A3, SLC3A2, SLC7A1, SLC9A1, SLIRP, SLK, SMAP2, SMARCA4, SMCHD1, SMG1, SNAP23, SNAP29, SNCG, SND1, SNRNP70, SNRPA, SNRPA1, SNRPB, SNRPD3, SNRPE, SNU13, SNX1, SNX2,
SOD2, SORBS1, SPN, SPTAN1, SPTBN1, SRCAP, SRI, SRM, SRP14, SRP54, SRP68, SRP72, SRSF1, SRSF3, SRSF9, SSB, SSBP1, SSRP1, ST13, ST13P4, STARD10, STAT1, STAT3, STAT5B, STIP1,
STK10, STK24, STOM, STON2, STRAP, STRN3, STX3, STX4, STX7, STXBP3, SUB1, SUMF2, SUPT16H, SUPT5H, SYK, SYNCRIP, SYNGR2, TAGLN2, TALDO1, TARS1, TATDN1, TBC1D15, TERF1, TFAM, TFRC,
TGM2, THBS1, THOC2, TIA1, TK1, TKFC, TKT, TLN1, TMPO, TNFRSF10B, TNFRSF1A, TNPO1, TOMM34, TOMM70, TOP1, TOP2A, TOR1A, TOR1B, TP53I3, TPD52, TPM3, TPR, TPT1, TRAF6, TRAP1,
TRAPPC3, TRIM28, TSC1, TTC39B, TTC9C, TTLL12, TUBB, TUBB3, TUBB4B, TUBB6, TUFM, TXN, TXNDC12, TXNDC5, TYMS, U2AF1, U2AF2, UBA1, UBC, UBD, UBE2L3, UBE2M, UBE2N, UBE2NL, UBE2O,
UBL5, UBQLN1, UBQLN2, UBR4, UBXN1, UNC45A, USO1, USP15, USP39, UTP18, VAC14, VAMP8, VAPA, VASP, VAT1, VCAM1, VCL, VDAC1, VPS26A, VPS28, VPS35, VPS4B, VSNL1, VTA1, WASF2,
WASHC2C, WASHC3, WASHC4, WDR11, WDR36, WDR62, WNK1, XPO1, XPO4, XPO5, XPO7, XPOT, XRCC5, XRCC6, YARS1, YBX1, YES1, YTHDF2, YWHAB, YWHAE, YWHAG, YWHAH, YWHAQ, YWHAZ, ZW10,
ZWILCH, ZYX

Gene set: MSN
moesin. Moesin (for membrane-organizing extension spike protein) is a member of the ERM family which includes ezrin and radixin. ERM proteins appear to function as cross-linkers between plasma membranes and actin-based cytoskeletons. Moesin is localized to filopodia and other membranous protrusions that are important for cell-cell recognition and signaling and for cell movement. [provided by RefSeq, Jul 2008] (NCBI Entrez Gene Database, 4478)
Link: http://www.ncbi.nlm.nih.gov/gene/4478
